peroxisome biogenesis disorder 3A
Caenorhabditis elegans, Alliance of Genome Resources disease annotations

A Zellweger syndrome that has material basis in homozygous or compound heterozygous mutation in the PEX12 gene on chromosome 17.

Identifier: DOID:0080478
Synonyms: PBD3A; peroxisome biogenesis disorder 3A (Zellweger)
Parent terms: is a peroxisomal biogenesis disorder; is a Zellweger syndrome
Evidence codes: IEA electronic annotation

Associated genes (1):
- prx-12 (Peroxisome assembly protein 12): implicated via orthology, IEA based on PEX12 (Hsa)
